# alpha2-adrenergic receptor activity

Organism: Rattus norvegicus
Source: Gene Ontology annotations
Aspect: molecular function
Evidence codes: IBA biological aspect of ancestor; IDA direct assay; IEA electronic annotation; ISO sequence orthology; ISS sequence or structural similarity

Combining with epinephrine or norepinephrine to initiate a change in cell activity via activation of a G protein, with pharmacological characteristics of alpha2-adrenergic receptors; the activity involves transmitting the signal to the Gi alpha subunit of a heterotrimeric G protein.

Genes annotated directly (3):
- Adra2a (adrenoceptor alpha 2A): enables, IDA PMID:1645350; IEA; IBA; ISO
- Adra2b (adrenoceptor alpha 2B): enables, IDA PMID:2158103; IEA; IBA; ISO
- Adra2c (adrenoceptor alpha 2C): enables, IEA; ISS; IBA; ISO

Identifier: GO:0004938
Synonyms: alpha2 adrenoceptor
Parent terms: is a alpha-adrenergic receptor activity
